Organism: Mus musculus
Source: CellMarker 2.0
Tissue: Mandibular alveolar bone
Condition: normal

Marker genes (1):
- S100a8 (S100 calcium binding protein A8 (calgranulin A)): experiment (PMID 33723232)

Cell type: Neutrophil, Mandibular alveolar bone
Cell Ontology: CL:0000775
Papers: Mapping the immune microenvironment for mandibular alveolar bone homeostasis at single-cell resolution. Bone research 2021 (PMID 33723232)
